Disease: Familial benign neonatal epilepsy
Species: Homo sapiens
Database: DisGeNET, curated associations
UMLS: C0220669
Class: Disease or Syndrome

Associated genes (6):
- KCNQ2 (potassium voltage-gated channel subfamily Q member 2): score 0.60; CTD, ORPHANET; 4 papers
- SCN2A (sodium voltage-gated channel alpha subunit 2): score 0.60; GENOMICS_ENGLAND, ORPHANET; 3 papers
- KCNQ3 (potassium voltage-gated channel subfamily Q member 3): score 0.40; ORPHANET; 2 papers
- PRRT2 (proline rich transmembrane protein 2): score 0.37; ORPHANET; 3 papers
- ATP1A2 (ATPase Na+/K+ transporting subunit alpha 2): score 0.32; GENOMICS_ENGLAND; 1 papers
- SCN8A (sodium voltage-gated channel alpha subunit 8): score 0.30; ORPHANET; 1 papers
